# U266B1

Organism: Homo sapiens
Source: Harmonizome dataset CCLE Cell Line Gene Expression Profiles
Set type: cell line
Association: gene-cell line associations by differential expression of gene across cell lines
Measurement: gene expression by microarray

disease: plasmacytoma; myeloma (Cell Line Ontology, CLO_0009458)

High expression (744):
IGHE, COX6A2, PRDM5, SPAG5-AS1, PEX5L-AS2, LOC100507389, FAM227B, CSNK1A1P1, DNAAF1, CD28, ERICH3, OTUD5, USP38, GOLGA6L2, RORA, GPHB5, PHF19, TMEM184B, TIGD4, ATE1, IL6R, ST6GAL1, WHRN, HOMER3, IFNLR1,
ARPC5L, FAM169BP, NKIRAS1, OR5V1, MDS2, TMPRSS3, MAGEA1, TMCO5A, RNF4, PPP1R16B, PLEKHA8, RBMY2FP, ROR2, PRKD3, UBE2QL1, KLHL6, DUS3L, LRRC57, OR12D3, MRPL53, ATP6V1G1, KRT25, GLE1, EHD3, NOBOX,
CAMKK2, ZNF79, ATP5IF1, LOC100507562, HYCC2, ADAMDEC1, TRHR, SPATA31F1, ASB16, RBMY3AP, NUP210, CLEC1A, RENBP, MYL2, EIF5, FAM209A, KNCN, PM20D1, LINC00445, PKD1L1, MAPDA, NPAS3, TOR3A, TCEANC2, H2AC17,
LOC100130815, FAABTP, HAUS2, MGAT2, ANKRD12, IL23A, MRPL34, DPP8, QPCT, ZBP1, LDLRAP1, MAGEB1, SLC30A8, LOC151484, PNPLA7, KIF2B, ZNF208, MICB, TUT4, TAS2R41, ZNF233, GABRR2, FSCB, CPEB4, ADM5,
SELPLG, DNM1P46, LOC100130705, FEM1A, LILRB3, CLEC7A, SCNN1B, CNTN6, LILRB4, LOC286083, H3-4, HTR5A, LRWD1, NDNF, GUCY2F, MAGEB3, TSSK4, CC2D2B, NLRP11, CCER1, GRIP1, LINC02961, RHEBL1, KCNA2, LOC100130856,
OR52D1, CTAG2, MINDY3, MRAP, INSR, FAM9B, WDR64, SLC4A1AP, KCNA3, FMR1NB, MRPL1, PRPF4, KCNK1, OR5AK4P, SNX18, IZUMO1, MVB12A, GUSBP11, FAM9A, GNAT2, NLRP8, YBEY, LIMD1, POGLUT1, CNOT9,
RRM2, FMO2, TUSC2, AMELY, GFRA4, NUBP1, IQSEC3, TIMD4, MAGEC1, INPP5J, DNAH7, VPS33A, TDRD5, SLC4A5, CLEC1B, CSMD1, KCNQ1DN, FAM174C, C22orf42, MAGEC3, PIM2, LOC283194, SURF1, KRTAP8-1, IFNAR2,
IFNA21, SAR1B, HEXA-AS1, DMXL2, EXD1, METTL21EP, SPCS1, CLN6, CRHR2, LOC100507501, ANKDD1A, CDCA5, BTN2A2, CAPN14, LOC729296, MB21D2, EIF3G, CYTIP, OTUD1, UTP18, DPH2, CSNK1G1, NDUFC1, CHCHD5, RAB29,
GEMIN6, LINC00525, ATRAID, SEL1L, ABHD8, C5orf58, SFMBT2, CCNDBP1, UBL7, GPR171, LOC100506082, FAM209B, IFNA5, TNFRSF17, LINC00477, MYLK-AS1, SCAND2P, HINT2, NMRK2, LNP1, LOC100507513, ADORA2A-AS1, SELENOH, CACNG3, JSRP1,
VAMP7, ZNF200, ARR3, ZNF846, KRABD1-AS1, HYKK, LOC729173, ACTRT2, ISCU, TMEM268, LRRC39, MYBL2, IGHV1-2, H2AC4, LOC728175, CABLES1, DPM2, CD2BP2, BFSP2, PLXNA4, PMVK, HAO1, RASGRP3, SLC5A11, TMEM174,
MAGEB2, ADPGK, GPX4, LOC100132735, TYK2, SLC25A25, DCC, ALLC, S1PR2, MYCL, ANKRD23, GALM, FLJ25758, LOC728485, LOC100505932, TXK, SPANXA2-OT1, VSTM4, NMRK1, PAQR9, ZSWIM8, PSMA8, KANK1, DIPK2B, HEATR9,
TIMM29, LOC286059, NLRP7, OAS1, PRRG3, AQP8, LAX1, PROK2, PRCC, NT5DC4, FAM117A, CNDP2, ADO, CCDC39, LOC100507250, ICMT-DT, CCDC163, TAS1R2, TRMT1L, PIN1P1, TRBV24-1, POC5, FANCI, FAM185A, LOC646762,
LOC100130700, RNF19A, MRPL10, TRPM7, RAB33A, PRR5, TENT5C, FOXR2, DNASE2, SLC47A1, SLC25A46, H1-6, ST6GAL2, FAM133A, WDR53, CALHM1, OMD, TEX55, RAB36, THAP11, HTR1B, EIF2AK3, PLIN1, SRRM5, ATP13A1,
TMEM184C, LOC100505870, PRDM2, NDUFS7, PHACTR1, CMC4, UBR1, IL1RAPL2, TRNAU1AP, PBXIP1, CD320, BNIP2, CPVL, TPP1, LRRK1, JMJD6, TDRKH, WDR83OS, LHCGR, POLE3, CLEC4C, GLCCI1, VEGFB, ZNF829, VAV1,
POLN, KPLCE, PRMT2IP, ELOF1, IGLL3P, C2orf42, SLC25A34, NOVA2, LDHAL6A, LOC339352, LOC81691, GET3, IGLV3-1, COL25A1, PATL2, TAS2R9, CCKAR, EIPR1, STAT4, DERL1, SUPT4H1, ZGLP1, FEN1, MCL1, UBXN2A,
STUM, SELENOT, SPATA8, RNF157, TTC21A, IGLV2-14, RNF34, SDC1, GARIN1B, ARMC3, SPINT3, CCL4, FAM220A, EDNRB, LOC401068, RAF1, KRTAP4-11, COX5A, LOC100505835, DDX3Y, RRAGC, ZNF652, LOC100507530, IFNAR1, ADGRE3,
SPACA7, RALGPS2, ADAM7, MATN1, CCL1, RAB39B, MEF2D, SLC13A1, USP30, ITGB1BP1, STRN, UNC13C, ZSCAN5A, ZNF266, USE1, CHMP4A, RETREG2, KRT36, APBA3, LPIN1, C6orf120, ADORA2A, COX7B2, ERLEC1, TRIM50,
SENP2, ZNF45, HHLA1, FDX2, EIF1AY, TMC1, ARFGEF2, RFPL3S, CCR10, SP2, ACOT6, PTGDR, SLC2A8, IL4I1, LOC541472, PPM1L, CALR3, H3C4, WFDC6, HSDL1, AQP9, KEAP1, ST3GAL5, CPNE5, TUBA3C,
IL17A, PRSS55, MOV10L1, P2RX7, LINC00470, CLPP, KNL1, DPY19L2P3, ARL6IP5, IFNW1, HMCES, SCAPER, PLAC4, CFAP47, GPR31, LOC284395, PRLHR, FEM1B, LEFTY2, TEKT5, DDX53, ARID5A, MFAP1, SLC22A12, TAS2R40,
IFI27L1, MAF, ZNF317, SNHG20, SLC5A7, USP16, EYA2, NHLRC4, LIPJ, ZBTB38, SLC25A19, PLA2G15, HIPK4, ERP29, BEND2, AP3D1, CPA5, GATM, PSMC3IP, SLC71A1, ZNF793, ABHD14A, HBD, RSL1D1, S100PBP,
GMPR2, MYO5A, CCR2, AGGF1, ZNF227, FAAH2, ZNF568, NEB, PCOLCE2, NBPF3, RNFT2, INPP4A, CHRM3, COL18A1-AS1, LRRN1, ALKBH7, MYOM2, PDK2, FRMPD4, PIGX, HDDC3, LOC284632, ZNF85, SERP1, ALDOB,
PDLIM3, OR1J2, CDCA8, CLPTM1L, ATP6V0A1, CLK3, DSCR4, LINC00494, COMMD4, LOC100506379, VMA12, KCNK13, SPDYE1, EDC3, PROK1, ZNF625, CDK9, ZBTB26, RPAP1, IGHV1-46, LINC00901, ZNF32-AS3, BMP8A, TSEN15, ZBTB37,
LOC339666, ENAM, TUBG1, H4C5, LYZL4, TECTB, TMEM41A, DPYS, IQCF3, COLEC11, UPP2, ZNF582, ITGB7, TBXT, CDKL5, CNTN2, RASSF5, PRDM1, OAS3, TRIB1, SH2D1A, LSAMP, ADAM22, EHBP1L1, RRAGD,
C15orf61, IQSEC1, H3C2, PPP1R2, MAN2A1, FLJ39080, FCRL5, ZP2, OR7A10, LOC646268, BLOC1S6, CATSPERG, ATOX1, EEIG1, LOC100506797, LECT2, CXXC4, UBE2J1, SPINK2, FLACC1, BTG4, WDR83, FAM76A, ADRA1A, HCG4B,
KCNN3, LRRC28, IGKC, SENP5, FOXN3, MAPK6, INIP, GUSBP5, TMEM209, E2F2, DSCR8, RTBDN, JARID2-AS1, SLC35E3, CCDC117, NFKB2, GPRC5D, ECPAS, OR4D1, STRBP, HSPA1L, DDI1, OR1Q1, IFI30, PCDHGB6,
CEP350, MRPS2, NDN, ZBTB21, H4C8, NDUFA11, PCGEM1, TRAV12-2, MBD1, CNNM2, COQ10A, GMNC, TSHR, PABPC4, BMP6, EPO, HESX1, BTN3A2, RUBCN, RFX5, IL17RE, PTPRG, OTX2-AS1, HORMAD2, VPS37B,
SLC10A7, TRAV10, IGSF11, PMPCB, ONECUT2, PDCD4, WNT10B, SH2B2, AGT, RAVER1, SPATA31D1, LSM10, GOLM2, ZNF653, LINC01465, FAM174A, GHRH, HPYR1, ICA1L, PDE3B, BBIP1, PRKAG1, ADCY3, LOC100506122, WHAMM,
TOR2A, GREB1, TAFAZZIN, NMBR, MAN1C1, ORAI2, RNF122, GARIN1A, CLDN17, CDS2, LOC100130331, CYP3A43, ENOSF1, USP26, TMEM38B, IMP3, KCNA10, GALK2, NCOA3, CORO6, ST7-AS2, CIAO2A, POU6F1, ARHGAP10, CASQ1,
HVCN1, TMPRSS15, SSTR4, PRTN3, SIGLEC16, ABCD2, LEAP2, LDHC, SNAP29, FCGR3B, GAS2, NEK1, H1-4, LTBP1, TMED5, TOE1, GPR160, CACNA1F, CENPL, BTG2, DUSP22, FBXO40, IL25, HYDIN, LOC285768,
MLKL, ZNF544, C17orf58, SELENOS, ITGA8, FNIP2, TERB1, SYVN1, IKZF3, ANO8, SSR4, CHMP2A, IL5, GTF2F1, ADH4, RAD51C, GTPBP3, SWT1, PCBP1

Low expression (246):
TLE5, KIAA0753, ITFG2, ANKRD17, PACRGL, RLIM, SLC39A10, CHIC2, ARHGAP12, PTDSS2, CDK16, MAP3K20, BRD7, VGLL4, TSPAN17, TMEM177, CBY1, KIF5B, BMPR2, USP6NL, CUX1, VCL, BAZ2B, GTF2F2, PHF2,
ZNF26, PJA1, CTTNBP2, TMEM164, C19orf44, PRR7, GNB2, SCARB1, GSTO1, LOC100506368, SLC75A1, DGAT1, GALNT7, IMMP2L, PPP1R16A, MORF4L2, PXYLP1, ATP13A2, LIMA1, KMT2A, PPIL4, KIFBP, GMFB, PITPNA, STK25,
DNAL4, KMT5B, BRD1, INPPL1, ATP9A, SH3YL1, EPHB4, ZNF891, LILRA3, SEPTIN9, ZBTB41, PEX5, ZNF84, FAM234A, LOC100506558, ARRDC2, BRD3, ACSL3, BAZ1A, SKI, PCDHB12, KTN1, ITPKC, AKT1, NUP54,
TTC19, PLXNB2, MRPS35, DDHD2, CAPN1, NTN3, RYK, CTNNB1, ZNF395, DVL1, ANKFY1, RTRAF, UBE2C, RERE, AHCYL1, MT2A, LRRTM1, IFT172, ZNF16, EMG1, MIPEP, PFKFB3, HPR, ZMYM1, STK39,
SDHAF4, NR5A1, INAFM1, LAMC1, SELENOO, PHC2, ESD, RPL8, ZDHHC9, TULP3, CTPS2, DSTN, CRK, MICALL1, ZXDB, MTRES1, PDE6A, SI, PPP6R2, ARMCX5-GPRASP2, MAP4K4, DHRS7, ADCY7, TSPAN13, RFX3,
BEND5, MOB1B, NCBP3, TOP1MT, AKAP11, QTMAN, BCL9L, ZFTRAF1, TAGLN2, METTL1, ERH, LRCH1, CUL5, MYO1E, GPD2, GNA11, UBA6, RNF141, ETS2, DCAF5, SLC39A13, TSEN34, FBXO34, RBFOX2, TRMT11,
VTI1B, MARCKSL1, TMSB10, ZNF140, FAM53B, LRP6, ATP1A1, LRRFIP1, ACTR10, C8orf82, KBTBD6, DYNLT1, SOX4, IBA57, NDUFA9, ARMCX5, ABCC4, SLC25A37, EPB41L5, ZSWIM6, IGF2BP3, STK38L, IDH1, CP, CHD3,
ZNF319, CD99, TMEM123, SOCS6, TBC1D32, RBM7, CSKMT, LHPP, FAM229B, PHF6, PKN2, UBE3B, FDXR, TMEM17, TNFRSF21, ALCAM, EI24, FAIM, SLC66A2, ARHGAP32, NPDC1, OCRL, RAB3GAP1, TTC8, VPS37C,
SUGT1P1, IFT88, MAML1, PPFIA1, SPIRE1, CHMP6, DOCK6, APLP2, CFAP36, TSPO, NAT14, CRYBG3, SSBP4, SNX19, PUDP, TMEM51, PALS1, WDSUB1, PTTG1IP, GLCE, PCBD1, PREP, TGIF1, RDH11, COPS7A,
ITPRID2, BRD9, ATG9A, RRAS2, TMEM44, PPFIBP1, ZNF639, LEPROTL1, GPR146, LOC100506489, PRKX, LOXL3, GMIP, SERPINB6, CNIH4, SLC33A2, SNRPB2, ABHD17C, TMEM165, MLF2, CCNJ
